Organism: Mus musculus
Source: miEAA, GO Annotations indirect mature

microRNAs (27):
mmu-miR-466e-3p, mmu-miR-706, mmu-miR-466a-3p, mmu-miR-466i-3p, mmu-miR-362-3p, mmu-miR-466f-3p, mmu-miR-1b-5p, mmu-miR-876-5p, mmu-miR-1195, mmu-miR-363-5p, mmu-miR-466m-3p, mmu-miR-298-5p, mmu-miR-466p-3p, mmu-miR-329-3p, mmu-miR-694, mmu-miR-466c-3p, mmu-miR-425-5p, mmu-miR-19b-3p, mmu-miR-297b-3p, mmu-miR-466d-3p, mmu-miR-3089-5p, mmu-miR-466o-3p, mmu-miR-30e-5p, mmu-miR-467g, mmu-miR-1199-5p,
mmu-miR-709, mmu-miR-466b-3p

microRNA set: aromatic amino acid transmembrane transporter activity (GO:0015173)
